PMC6961210-mmc4.xlsx-Adrenal UP-Ensembl Gene ID
Homo sapiens, Enrichr library Rummagene signatures

Study: PMC6961210
Set type: gene sets mined from supplementary tables of open-access papers
Resource: https://rummagene.com/

Labelled up (686):
IFI30, TNFRSF14, PLEKHO1, PRAM1, AGRP, FCN1, ZNF516, LRRC25, NCF1B, KCNE3, MGAT4A, LMO2, INTS6L, AIF1, BST1, CCR5, IKZF1, ADAMTSL4, CYTH1, GALNS, ARL4C, PIK3R5, ANKRD13D, USP4, CD33,
MX2, SLC43A2, SNAP23, STEAP4, GLIPR2, SELPLG, DBNL, RENBP, CD300E, EIF4E3, CCNDBP1, RIPOR2, CCR1, LTA4H, SIGLEC10, JAK1, CSK, PSMB10, TNFRSF10D, MFSD1, H3-5, CLEC7A, ADAP2, IRAK4, LST1,
APAF1, DENND1C, ZAP70, SATB1, SLC25A37, P2RX4, DENND3, TYMP, P2RX1, TMC6, SAMHD1, SOS2, LILRA2, RNF24, AP1S2, RASSF2, CD300C, ERAP1, FCGR3A, PILRB, SLC45A4, SPOPL, BTK, NLRP3, TRIM25,
PGS1, STAT5B, ADGRE5, CFLAR, CCNL1, TFEC, CORO7, SNX20, ANXA2R, HPSE, TBC1D10C, USP15, HLX, NAMPT, SIGLEC6, TREML1, GIMAP5, SNX10, CKLF, CD52, CSF2RB, P2RX7, LY96, SMCHD1, NDST2,
DOCK10, ADCY7, THEMIS2, B2M, GIT2, H3-3A, ELF4, PLA2G7, ATP6V1B2, RIN3, DOCK8, RNF213, AP5B1, PSD4, PARP9, TMEM140, ZNF276, SP110, STAB1, RASAL3, SFI1, DEF6, BCL6, SH3BP2, FBXO7,
FPR1, SLCO3A1, LGALS9C, FOXN3, NBEAL2, IRF1, SUCNR1, SIGLEC1, PSTPIP2, LAIR1, ALPK1, AKAP13, RASGEF1B, DOK2, MS4A6A, TCF7, DOCK2, PIK3IP1, GPR65, CMTM6, RAB3D, PLXNC1, BIN2, BNIP3L, PPM1M,
FKBP8, CD163, NOD1, JAK3, CLEC4E, CSGALNACT2, IFNGR1, NCF1, PARVG, FCGR1BP, MAP3K1, GPR84, PRKCD, ZNF438, LILRA4, RASA3, LAT, MR1, TNFAIP2, WASHC2A, JAML, PNRC1, GRK3, CST7, APOL3,
ELF1, MPEG1, TET2, EGLN2, SPI1, CDA, ZNF266, RIT1, TNFSF14, ZNF561, TMEM91, NAGK, DOCK11, SAMSN1, LITAF, BID, MPP1, HK3, CORO1A, DOK3, STAT6, OSCAR, IL27RA, SULT1A4, TSC22D3,
DAZAP2, UBE2D1, CNPY3, LRMDA, SLC12A9, LFNG, TBXAS1, HCST, ARPC3, CASP1, ARHGAP15, CTSS, PIK3AP1, MYO1F, ASCC2, NSMAF, CYBC1, TRIM21, MPPE1, TYROBP, BTN2A2, PTPRC, CD3E, NCF1C, MS4A7,
PLBD1, TMC8, BCL2A1, NCF4, RNF144B, MS4A4A, VASP, ACTR2, SYNE3, N4BP1, MOB3C, ICAM2, GMIP, FBXL5, DISC1, SP140L, KLF2, RBL2, HCK, FCN2, ST8SIA4, ARHGAP26, INPP5D, SYK, FCGR2C,
FERMT3, HLA-DMA, SH2D3C, GIMAP4, STK38, NADK, AOAH, CMKLR1, SP140, TLE3, LRRFIP1, BTN2A1, TLR2, LILRA3, RNASET2, TGOLN2, MAP3K8, TREM2, CALHM6, SECTM1, RNASEK, RASSF3, CD2, PRF1, MSL1,
LCP2, R3HDM4, RP2, PAG1, FLI1, C3AR1, C5AR1, PTPRCAP, ARHGAP30, GYPC, RASGRP4, CD53, ARHGDIB, ZBTB34, CASP5, RHOG, P2RY13, LCP1, LGALS9, DGKA, DYSF, MEGF9, UNC13D, DCAF12, RNF149,
PTPRJ, TLR1, STX11, RNASEL, MAPK14, FPR3, RNF166, TMEM106A, SIGLEC24P, CLEC4A, FMNL1, MX1, GRK6, IFNGR2, MBNL1, SULT1A2, CASP4, USF1, LYST, CLEC12A, TCIRG1, SAMD9L, SELL, C5AR2, FGR,
SLC6A2, STK10, NIBAN1, MARF1, RNASE6, CD302, MARCHF1, DENND2D, GZMA, ARHGEF1, TASL, IL6R, SIPA1, WDFY2, LYN, MCL1, CDKN2D, SLC22A15, ITGAM, GPBAR1, ALDH3B1, CCNL2, CMTM7, GRK2, CIITA,
SPATA13, EFHD2, RELT, CARD9, FES, TAGAP, SP100, IGSF6, ZNF562, HCLS1, XAF1, ITGAX, PIK3CD, TMEM273, RASGRP2, SLC15A3, TNFRSF10A, GAB3, WIPF1, VAV1, GIMAP7, LILRA1, PELI1, FCER1G, TRIM38,
TLR4, PTAFR, AMPD3, TNFRSF1B, FGD2, RAC2, CCDC88B, ZMAT1, ADIPOR1, LILRB2, PTGER2, RUFY1, PTPN22, RAB11FIP1, MILR1, RPS6KA1, MNDA, LILRA5, LILRB5, GIMAP1, FPR2, PREX1, LTK, IL16, ZXDC,
IL17RA, TNFRSF10C, SCARF1, APOBR, NLRC4, STRADA, CSF3R, PSTPIP1, PCED1B, NCF2, ABTB1, PYGL, GPR183, CASP8, SEMA4D, FCGR1A, MAP3K2, EVL, APOL4, NOTCH1, WWP2, CD14, LAPTM5, ATP8B4, SUN2,
TRPV2, ZRSR2, APOL2, FLT3LG, FGD3, LPAR2, PLCL2, TMEM170B, RAB27A, LIMK2, SIGLEC16, ZEB2, RIPK3, ATG16L2, F13A1, CD93, SIGLECL1, COTL1, NIN, SLC8B1, PARP8, SULT1A3, MANBA, SLC11A1, PHF21A,
CYSLTR2, SLC12A6, HSD17B11, MS4A6E, SLC9A8, PLCB2, MYD88, CRIP1, PTPN6, MLKL, NCKAP1L, AKNA, IL2RG, DTX3L, CFP, APBB1IP, MS4A4E, CYB5R4, CIDEB, LAIR2, SORL1, PYCARD, ARHGAP9, HLA-DMB, TMEM150B,
NUMB, ZNF878, AQP9, REL, SF3B1, MAP3K3, RNF130, LYZ, ADAM28, ARPC1B, PPP1R18, CYTIP, PYHIN1, WASHC2C, ANKRD44, GPCPD1, IFNAR2, SH3BP1, PSMB9, ARRB2, HECA, NLRC3, DUSP6, SRGN, IL1RAP,
WAS, PPP2R5A, CSF1R, NMI, PPP1R21, ARHGAP4, OSTF1, MEFV, APOL6, NLRC5, GCA, BTN2A3P, AMHR2, CHST15, ACAP1, RCSD1, ZNF641, SLAMF8, DGLUCY, CDC42SE1, GIMAP6, SLA, TRANK1, EMILIN2, LIMD2,
RNASE2, MAN2B1, ARAP1, ARHGAP27, NMUR1, STK17B, TNFRSF10B, HSPBAP1, NPL, APOL1, GSAP, IL7R, SEMA4A, CD37, ARHGAP45, GLIPR1, VSIR, MYO1G, GAB2, SASH3, PTPRE, ARHGAP25, N4BP2L1, YPEL3, ADGRE2,
TIPE2, GMFG, CD86, TGFB1, CAP1, IL10RA, SUSD6, GBP3, AGO4, IKBKB, MYO15B, TMBIM4, TLR5, GAB4, PTGER4, QPCT, CD4, NRROS, PBX2, IL4R, FCGRT, NAAA, S1PR4, TNFSF13B, CLEC5A,
CPVL, ARHGEF6, HAVCR2, NFAM1, CD8A, TLR6, ABCA7, FAM78A, BANK1, UBA7, GNAI2, TRIM34, RHBDF2, ALOX5, SDCBP, FXYD5, EHBP1L1, GBP1, NKG7, MYO9B, RGS14, DENND5A, CD300A, FGL2, CHST11,
IRF9, RTP4, TEP1, CHFR, ADAM8, LRRK2, STAT2, EDEM2, ERICH1, SMAP2, IL10RB, USP3, IRAK3, NFKBIZ, RNASE3, CYTH4, ITGB2, KCNAB2, CELF2, CPPED1, OGFRL1, CD1D, FCGR3B, PARP10, FCGR2A,
RGS19, ARL11, MKNK1, XPO6, TAPBPL, FRAT1, SUSD1, SLC37A2, CREBRF, KLF6, MXD1, LILRA6, TRERF1, SIGLEC5, PLEKHO2, PARP4, PTK2B, EMB, SSH2, LTB, FCHO1, ARHGEF3, LILRB1, SIGLEC11, GPSM3,
CYRIB, PAN3, CYBB, PTPN18, LAT2, ZRSR2P1, FCGR2B, CXCR4, CYBA, LSP1, HACD4, SHKBP1, STXBP2, PDE7A, LGALS9B, SLC6A6, TTLL3, SCPEP1, ACCS, CD84, RAB37, EVI2A, ITGAL, PLEK, FKBP15,
FYB1, GIMAP8, EVI2B, ALOX5AP, CD68, NLRP1, SULT1A1, BTG1, GBP2, SIGLEC14, CTBS
